MSANTD4 (Myb/SANT DNA binding domain containing 4 with coiled-coils)
Homo sapiens, ChEA3 tissue library, breast

Content: genes co-expressed with the factor in samples of this tissue

Co-expressed genes (300):
AASDHPPT, CUL5, ALKBH8, BBS7, ZW10, DCUN1D5, SLC35F2, OXSR1, LIG4, RECQL, IMPA1, COPB1, PAQR3, NOC3L, CLP1, BTBD10, JRKL, ABCE1, SMARCAD1, RP11-453E17.3, DDX47, RRAS2, DLAT, ATAD1, IPO7,
NIPA2, SDHD, LRRC40, ZFP91, STARD4, CHUK, RLIG1, ATP13A3, BIRC2, RAB11FIP2, SEPTIN10, UBLCP1, KYAT3, SMIM13, ARL6, AJUBA, EXTL2, CCT8, MTMR2, G3BP2, USO1, MGAT2, PAK1IP1, ZC3H12C, CPOX,
DDX50, YAP1, TXNDC9, PDHX, SLC71A1, SGMS2, SRPK1, GNPDA2, CLIP4, CHAC2, TEAD1, MET, TMX2, PPP4R1, CEBPZ, YOD1, SPRTN, TARS1, ZNF35, UBA6, FAM3C2P, PSMD2, FXR1, GLMN, NRBF2,
MFAP3, GART, LRRC42, PANX1, CTNNAL1, CLIC4, ERLIN1, NDFIP2, COMMD8, SLC36A4, AL022067.1, CUL2, LBR, LDHB, WDCP, FANCB, FRMD6, MINPP1, NEK7, ZNF770, OBI1, DCBLD2, PRMT3, CHORDC1, NDC1,
TMED5, ZNF197, DLG1, PTPN11, SLFN12, STK17A, RB1, HMGN4, API5, ITGB1, TSLIG3A, FBXO28, STT3A, TFAM, GFM2, ANKRD13C, CLDND1, POLR3B, DDX21, PPP1CC, TRMT11, NCAPG, RARS1, WASHC4, SRGAP2D,
DNM1L, EXT2, RWDD4, ASNSD1, ZNF699, PALS1, ABRAXAS2, CARNMT1, NCEH1, SAMD8, PKN2, NCAPD3, ITCH, CORO1C, HSPA8, SLC39A10, MED21, E2F7, STRAP, EXOSC9, PARG, TBCEL, VAMP3, FASTKD3, SLC25A46,
CALU, FAM3C, TMX3, TNPO1, TNFRSF10D, BIVM-ERCC5, LUZP1, LDHA, ATP10D, CDC42EP3, HSD17B12, IPO8, XRCC4, TFB2M, F3, GLS, TAF5, SDAD1, GBE1, HSP90B1, F2RL1, RTTN, CYP2U1, ACSL4, ATP11B,
ZNF697, PELO, VPS37A, AC084219.2, UCHL3, KLHL15, ADH5, SERPINB8, ZSCAN23, PGAM1, TRMT61B, GPN1, MCMBP, NUDCD1, CEP55, UBASH3B, GPN3, PDZD8, PSMA1, TMEM237, DIAPH3, ZUP1, RPS6KC1, MRPS31P4, AL109923.1,
SUCLA2, SKIC3, PSMD1, PI4K2B, BBS10, SGPP1, EIF5A2, DPY19L1, KPNA3, PPIL1, CDC50A, WWC2, LTN1, SOAT1, MTMR6, OTUD4, TTC27, CHM, GSPT2, EFCAB7, CAMSAP2, TBC1D23, PAFAH1B1, MRPL39, MAPRE1,
MANEA, CEP170, PRDX3, FAT1, G3BP1, CDCA7L, USP28, TAF1B, GNG12, TIPARP, NFXL1, SPCS3, OXSM, BUB1B, NLRP3P1, TGFA, RTCB, TCP11L1, CDC123, PLRG1, LTA4H, TCP1, PDCD6IP, PVR, CD2AP,
RP11-686D22.7, DESI2, PGBD1, MAPK14, AFG2B, NUP153, MED27, NKIRAS1, FAR1, RRM1, GLRX3, BORA, ATP2A2, FAM169A, DYNC1LI1, PSME3, DIS3, EXT1, SUZ12, MMADHC, RAB23, TRMT6, MAN2A1, EHBP1, NT5E,
TOMM34, TMEM126A, ARHGAP42, OSBP, TMED7, PRNP, PRKCI, SNX19, ETF1, KCNQ5, PEX3, NUP98, SNRNP40, KNSTRN, ZMPSTE24, SIRAL1, TVP23C-CDRT4, AC069282.6, ACTR3, CDK1, RBM12, RBM7, CENPQ, ZMYM1, ZFYVE9
